renal fibrosis
Mus musculus, miEAA, MNDR mature

microRNAs (5):
- mmu-miR-146a-5p
- mmu-miR-483-5p
- mmu-miR-21a-5p
- mmu-miR-483-3p
- mmu-miR-146b-5p
